# Abnormality of Krebs cycle metabolism

Organism: Homo sapiens
Source: Human Phenotype Ontology gene annotations

An abnormality of the tricarboxylic acid cycle.

Genes with this phenotype in their diseases (12):
- MT-TW (mitochondrially encoded tRNA tryptophan): Mitochondrial DNA-associated Leigh syndrome (ORPHA:255210, very frequent)
- MT-ND4 (mitochondrially encoded NADH dehydrogenase 4): Mitochondrial DNA-associated Leigh syndrome (ORPHA:255210, very frequent)
- MT-ND1 (mitochondrially encoded NADH dehydrogenase 1): Mitochondrial DNA-associated Leigh syndrome (ORPHA:255210, very frequent)
- MT-ATP6 (mitochondrially encoded ATP synthase 6): Mitochondrial DNA-associated Leigh syndrome (ORPHA:255210, very frequent)
- OGDH (oxoglutarate dehydrogenase): Oxoglutaric aciduria (ORPHA:31, very frequent)
- MT-TL1 (mitochondrially encoded tRNA leucine 1 (UUA/G)): Mitochondrial DNA-associated Leigh syndrome (ORPHA:255210, very frequent)
- MT-ND6 (mitochondrially encoded NADH dehydrogenase 6): Mitochondrial DNA-associated Leigh syndrome (ORPHA:255210, very frequent)
- MT-ND2 (mitochondrially encoded NADH dehydrogenase 2): Mitochondrial DNA-associated Leigh syndrome (ORPHA:255210, very frequent)
- MT-ND5 (mitochondrially encoded NADH dehydrogenase 5): Mitochondrial DNA-associated Leigh syndrome (ORPHA:255210, very frequent)
- MT-TK (mitochondrially encoded tRNA lysine): Mitochondrial DNA-associated Leigh syndrome (ORPHA:255210, very frequent)
- MT-TV (mitochondrially encoded tRNA valine): Mitochondrial DNA-associated Leigh syndrome (ORPHA:255210, very frequent)
- MT-ND3 (mitochondrially encoded NADH dehydrogenase 3): Mitochondrial DNA-associated Leigh syndrome (ORPHA:255210, very frequent)

Further genes annotated to more specific terms (7):
- FH (fumarate hydratase)
- FXN (frataxin)
- MMAA (metabolism of cobalamin associated A)
- MMAB (metabolism of cobalamin associated B)
- MMACHC (metabolism of cobalamin associated C)
- MMADHC (metabolism of cobalamin associated D)
- PRDX1 (peroxiredoxin 1)

Identifier: HP:0000816
Synonyms: Abnormality of citric acid cycle; Abnormality of the tricarboxylic cycle
Parent terms: is a Abnormal circulating enzyme concentration or activity
Child terms with annotated genes: Decreased pyruvate carboxylase activity (1); Decreased methylmalonyl-CoA mutase activity (5); Decreased fumarate hydratase activity (1)
